Organism: Homo sapiens
Source: Probes & Drugs

Targets (7):
- PHKA2 (phosphorylase kinase regulatory subunit alpha 2): biochemical pActivity 4.55
- RORC (RAR related orphan receptor C): biochemical pActivity 4.7
- CYP2B1: biochemical pActivity 4.35
- AMPC: biochemical pActivity 4.55
- RAB9A (RAB9A, member RAS oncogene family): biochemical pActivity 6.2
- SMN1 (survival of motor neuron 1, telomeric): biochemical pActivity 5.45
- NPC1 (NPC intracellular cholesterol transporter 1): biochemical pActivity 5.85

Compound: PD217787
